Set: ptw/pp1 phosphatase complex
Species: Homo sapiens
Database: Harmonizome dataset GO Cellular Component Annotations 2015
Description: A protein serine/threonine phosphatase complex that contains a catalytic subunit (PPP1CA, PPP1CB or PPP1CC) and the regulatory subunits PPP1R10 (PNUTS), TOX4 and WDR82, and plays a role in the control of chromatin structure and cell cycle progression during the transition from mitosis into interphase. (Gene Ontology, GO_0072357)
Link: http://amigo.geneontology.org/amigo/term/GO:0072357
Set type: cellular component

Genes (7):
- PPP1CA (protein phosphatase 1 catalytic subunit alpha)
- PPP1CB (protein phosphatase 1 catalytic subunit beta)
- PPP1CC (protein phosphatase 1 catalytic subunit gamma)
- PPP1R10 (protein phosphatase 1 regulatory subunit 10)
- PPP1R12A (protein phosphatase 1 regulatory subunit 12A)
- TOX4 (TOX high mobility group box family member 4)
- WDR82 (WD repeat domain 82)
